GO term: transpiration
Species: Arabidopsis thaliana
Database: Gene Ontology annotations
Description: Release of water by the plant into the air as water vapor mainly through leaves.
Identifier: GO:0010148
Parent terms: is a water transport
Aspect: biological process
Evidence codes: IMP mutant phenotype

Genes annotated directly (6):
- SYP121 (syntaxin of plants 121): acts upstream of or within, IMP PMID:21914010
- HXK1 (hexokinase 1): acts upstream of or within, IMP PMID:22451715
- ABCG22 (ABC-2 type transporter family protein): acts upstream of or within, IMP PMID:21575091
- BDG1 (alpha/beta-Hydrolases superfamily protein): involved in, IMP PMID:26990896
- ER: involved in, IMP PMID:16007076
- PHYB (phytochrome B): acts upstream of or within, IMP PMID:19363093
